Organism: Homo sapiens
Source: GenCC gene-disease validity submissions

Genes (1):
- PPP2R1A (protein phosphatase 2 scaffold subunit Aalpha): definitive (autosomal dominant, Illumina) PMID:25533962 PMID:26168268; strong (autosomal dominant, Labcorp Genetics (formerly Invitae)) PMID:26168268 PMID:28940097; supportive (autosomal dominant, Orphanet) PMID:26168268; definitive (autosomal dominant, G2P) PMID:25533962

Disease: Houge-Janssens syndrome 2
Identifier: MONDO:0014605
